SP5 (Sp5 transcription factor) (part 3 of 4)
Homo sapiens, TFLink, small- and large-scale evidence

Targets, continued:
SEMA3D, KCNK15, GIGYF2, ATXN7L3B, PRR29, GABBR1, ZNF14, AP3B1, RBM39, MAPK8IP2, PSMD11, SCGB3A1, ZNF699, TUFT1, GLI4, PTPRU, ACTN3, RBM5, POGK, UBE2N, IMP4, PCDHGB6, ZBTB7B, BRD1, PDCD5,
RHBDD1, FURIN, AMDHD2, COX6B2, BANF1, MTDH, MAF, HSD17B10, NPNT, SUN2, BRCA1, N4BP1, HMMR, KCNK3, SNAP47, ZYX, PIK3C2A, RORA, NKX6-1, TRABD2A, SEC61A2, SIX2, SIRPA, PCYT2, WFDC1,
ABCB11, CA3, BMP3, SCN8A, DECR2, KHDRBS3, HECTD3, DAXX, TSC1, PRDX3, TBCE, CCDC42, SLC2A9, PPP1R12C, BRWD3, CD27, EML3, OXR1, UBE2O, PHACTR2, IGKV6D-41, PHF21A, ACVRL1, POLR1E, KCNG3,
LEPR, DYNC1I1, PRTN3, PANK1, MOGS, TLX2, PROSER1, GTF3C6, SOX9, LGI1, CYP4F12, SRRM3, ARMCX4, ZNG1C, ZMYM4, STIL, CFAP53, SLC2A4RG, RAB3IL1, BHMT, RIC3, CRY1, CHRNA10, APPL2, ILF2,
LMNTD1, AGPAT2, TIMM17A, HDIP1, ANGEL2, PHF23, MGAT4C, COMMD2, CCDC200, NECAP1, PCNA, METTL17, NEU2, POLE, G6PD, RPS6KA2, PCGF3, BSX, KIF13A, GTPBP1, HSP90AA1, RCC1L, SLC35G4, FOXA2, NFATC1,
PPP1R1C, FAM3C, RB1, RHBDF1, WDR77, YEATS2, NUP37, RPL27, ATPAF1, EIF2B5, E2F3, SEC11A, SLC25A1, SMAD4, CORO2A, TPRA1, SPIN2B, ACSL3, ATP5F1E, GFPT2, MCUB, CDC42SE2, STAP2, ERI2, MRFAP1L1,
ARL11, ITGA5, TMEM74B, USP27X, SLC71A3P, CD8A, RPS13, STRA8, NRP1, IGF2BP2, LRRC8E, GMPPB, AIG1, PPP6R1, CRACR2B, OS9, C1orf216, USP9X, SLU7, ITGAD, ANKDD1A, FANCD2, VIL1, ADGRG3, COQ10B,
AP4M1, DPY19L1, TMEM126A, ALDH8A1, CHL1, TMEM87A, SETBP1, SUN3, NLN, ATOSB, TMEM164, RBPJL, NHLRC1, KCNG1, OLIG1, TRAPPC10, CKLF, IL17RE, ARIH1, TUBGCP3, ENDOU, AKR1C1, UQCRC2, GLUD2, TCF7,
FAM177B, WWP1, AMPD3, GHRL, STK32B, EGLN3, PRDX5, RAC1, JMJD6, PORCN, CGRRF1, FTO, HBM, CNOT8, RD3, CCDC15, SLC49A3, CDH10, PANX1, CCDC125, CCDC85C, GRK3, PPCS, ZSWIM8, TBCB,
KBTBD12, RPSA, ALCAM, CHCHD6, RTN3, KREMEN1, C5orf47, TPST2, APCDD1L, APOE, CLPS, SYT11, C1GALT1C1L, TUB, ATP6V0D1, NCAPD2, ZNF569, C1orf52, FXN, ISLR, HAPLN1, TRIM21, PGPEP1, ZNF207, SETD1A,
THEMIS, MTFR1L, ABHD1, RASGEF1B, DEPDC1, CDC42EP5, SSTR3, HLA-DRB5, MDM4, ADAM29, TBKBP1, SERPINB9, CHPF, SERPING1, UVSSA, ACKR3, BAG5, DMTN, ADCY3, ZNF689, SENP3, STX4, EHF, HOXB8, MFSD8,
ARHGAP36, BCKDK, TSSK6, ARHGEF40, TUT1, TSPAN10, HNRNPU, SH3BGRL3, BRD9, C1orf116, MEGF9, TDRD3, TGFBI, PPP2R3C, PDE8B, BAIAP3, CACNA1A, RPS3, BPHL, RFXAP, INTS7, GLMN, KLHDC4, PITPNC1, ABHD17B,
PDZRN3, EPB41L2, DRC9, ANG, MPLKIP, CUX1, PCSK4, MATK, SERINC1, NIPAL1, GRAMD4, HTT, PSMC2, SLC29A2, GC, GRIA3, CPS1, ZNF415, PHYH, TOR4A, SRPK1, MIGA2, NOC2L, KIF3A, SNAPIN,
DLG3, RSAD2, TRAM2, CPXM2, MCM9, CHD4, MPP4, NSUN3, ZNF853, OSTC, FAM174B, TARBP2, AUTS2, CAPN13, GDNF, RUFY3, TRAM1, APOL1, ANTXR1, PON2, SDHAF2, MSRB1, BMP6, AXIN1, TAMM41,
TTC17, PTPN13, PDIA4, SLC38A11, MICU2, ATP10D, AARSD1, KLK2, CALCR, ASRGL1, SNX11, SCYL3, ATP2C2, HNRNPA3, GDPGP1, HSPD1, TEAD2, ADCY7, SLC35A4, IRF3, ARHGAP26, TIMP3, VRK2, PHYHD1, ZNF441,
NSMCE2, PRR19, GAS1, STARD4, ASB9, NSUN5, CCDC17, TPPP3, MAEA, CGB3, CLYBL, CIMIP5, MYLK, NDUFA2, ABHD5, MLF1, LHX9, KLHL2, NRM, TFDP2, STMP1, RANBP9, KRI1, TGFB3, ADGRG6,
RECK, PDE7B, APEH, TBCEL, SNTG2, OCA2, MRE11, MYLIP, ALOX12B, UCHL5, EARS2, BCL2L2, KCND3, LNP1, CLDN23, MANBA, GPN3, METTL23, FBLL1, SORCS1, HNF4G, SLC25A17, MIA3, HAP1, CTSH,
PDE1B, GABARAPL1, LTK, THAP9, CABYR, RPS28, TOPBP1, CHP2, PLCB1, FBP1, TPR, PIP4P2, TRAJ28, C2orf69, CCNQ, INAFM2, TSPAN3, LOXL1, ZNF639, CFL1, ASCC1, CR2, XPC, TMEM271, TNPO2,
UTP11, ZNF211, POGLUT2, DDX11, OR2F1, LIPE, FNBP1L, TTC29, MFSD12, ZMYND8, HPS1, ADRB1, MRPL11, ZCCHC18, ATG9A, PSMA6, MARVELD2, S1PR2, WNT6, EDEM3, ZNF555, USP21, CLTB, ERAP1, SLC17A9,
CALML4, OAF, SON, RGN, DCAF1, ZNG1E, IL12A, TARS2, NUAK2, BRME1, TMEM184A, UACA, UCP2, CYB561A3, DUSP22, EIF3L, TTF2, STX1B, KLHDC1, MLXIPL, CPSF4L, ZFYVE9, PTGIR, DDX17, RAP1GAP2,
LAT, PCK1, FMC1, RAB15, ASCC3, CENPB, MAPK8, CSNK1G3, ALX1, UTP14A, SCMH1, MRTFA, H1-0, DUOX1, CDH7, BOK, GSG1L, SLC25A30, ING2, PSMF1, RPUSD4, ARHGEF4, LIMA1, GJA4, SAP30L,
SLC22A23, DNAJC11, TRGV5, TMCO6, LRP4, GEMIN2, PTGR3, CACNA2D2, SENP1, BLACE, PAPOLA, OPTN, FAM120AOS, PAICS, PLOD1, SH3YL1, PCBP3, TM9SF1, ABCF2, ADRM1, EBP, SLF2, MED24, MORN3, PIR,
SCNM1, ECPAS, SNAPC5, MON1A, TMEM100, HSPA8, VASH2, STRADB, ITGB3, DERA, ARIH2OS, RP2, LYSET, NOS1AP, DNAAF2, MT-ND4L, MSH2, GVQW3, ABCC2, COG5, TSPAN18, OBI1, EDDM13, APBA2, XRRA1,
POLM, MRGPRG, SLC28A1, STK3, ORM1, WASL, BICRAL, KCNS3, TAPT1, RCOR1, SNCA, MTM1, IL6ST, PAQR6, XKR4, TNFRSF4, PHOSPHO2, MED13, TUBA1C, SAXO1, NRBP2, STXBP5, PFN2, TRAPPC2B, SFT2D3,
TINF2, SRSF12, SLC66A1LP, NKAPD1, WFIKKN1, DDAH1, IRAK4, FBN1, SESN1, PCCB, NCKIPSD, ERICH6, CEP85L, TNRC18, TP53RK, SPHK1, CDC42EP3, ARL6IP4, STXBP1, NUDT16, RNF32, ZNF253, TRAF4, GPAA1, ACTR3C,
MACF1, MGST3, OR2H1, CYB5R2, LYSMD2, KLF10, CLMB, PVR, MSTO1, RCN1, PRXL2C, HMSD, C19orf48P, RBBP9, ZNF133, ISYNA1, CENPT, POLA2, GPR149, ZNF688, RNF40, LETM2, FADS1, NFYC, RNF166,
EIF4E2, IK, METTL8, BNC1, TRMT10C, PATZ1, CHCHD1, FUBP3, TMEM87B, MMP17, ZWILCH, NR2C1, MMP25, ANKRD24, ARHGAP11B, GNB1L, EEF2KMT, AP1S3, RALYL, NCOA1, LUC7L, GLB1L, CEP295NL, PCID2, DDX41,
CELF1, SUMO2, WDR74, RNFT1, RPS19BP1, DHX9, SLC39A14, FAM3B, EGF, MIPOL1, ALDH1A2, ZNF771, PCBD1, TP53I13, ARL8B, GNAS, HACD2, MYO15A, SP4, SLC12A7, SCN4A, AIMP2, AIDA, NAF1, TNNT3,
RAB8A, USP47, DNAI2, MGAT3, AVPR2, ANAPC15, EDEM1, NPRL2, TNNT1, RGS5, OTULIN, MTRF1, IGFBP1, ZNF665, PARP4, EIF3D, CDKN2AIP, SLC39A5, PON3, WNK4, MT-ND4, TRAPPC2, WDR12, L3MBTL1, SDF2,
LIFR, NOTCH3, TBK1, POLB, MYH9, OPRM1, COX14, KCTD15, NDUFS8, AKAIN1, TIMM10B, VIPAS39, MORN1, DZIP3, SETDB1, ATXN7L3, KRT72, SHISA8, TENM2, CCDC124, ECE2, RNF170, HRC, LIAS, FOXL1,
FRYL, SSTR5, COL25A1, NT5DC2, HOOK2, SLC20A1, LTBP1, TSR3, RB1CC1, PARPBP, SS18L1, DLL3, PIGF, TBX21, HMBOX1, NR3C1, OSBP2, C1orf122, MEMO1, CENPI, TREH, C6orf141, CHRNA2, HSD11B1L, ADGRG5,
TRBJ2-5, SLC5A9, FLNC, MAP9, TESMIN, TOP3A, CCNL1, KBTBD6, POC1B, STX10, SUSD3, ITPKB, RABL6, ISCU, RGL3, REM2, C16orf89, MARCHF6, RPS6KA5, DRC8, MPZ, DARS1, SATB1, ITGAM, CDKN2A,
AATF, ACOT2, ANKUB1, PIERCE1, SPINK9, SKI, CHERP, EPSTI1, LYRM4, PPP2R5C, AGGF1, IDNK, YAP1, NAP1L5, WDR43, UBE2G2, ZNF799, RASAL3, GGN, UBR1, CBLN2, LIMK2, DIRAS2, COL20A1, SMARCD3,
IL13, C1QTNF6, SELENOM, CCDC122, PDLIM1, CARM1, C6orf89, MAP3K8, GINS2, ALS2CL, PTCD1, SP110, IRF2BP2, RAB8B, GTF2H4, ASPDH, PRKCG, CELF3, CDK7, ZNF263, SNRPC, CHPT1, KLHL31, PGP, RDH10,
GPLD1, NELFB, PRELID3B, SEH1L, ZSCAN10, SMIM13, NIPA2, RPL18A, SLC25A24, SELENOO, FKBP2, STT3A, DOCK7, MACROH2A2, TRAPPC3, MAB21L3, TVP23A, IFITM2, GATA3, LRG1, TRMU, CNEP1R1, NECAB3, NDUFAF5, CPSF1,
ATP5F1A, C9orf43, BPIFB4, TIA1, UTP23, TBX18, MOCOS, VMA22, TMEM41A, NPY5R, CMTM8, TXLNG, ATP1A1, DUSP11, NUDT18, CNTD1, CCDC134, ORMDL2, DYRK3, HTR6, CALM3, HTATSF1, TTC39B, PRDX4, COPS5,
RETSAT, FAF2, ZBTB12, ATG101, SGSM2, RNASEH2C, MRPS27, EVI5L, AKR1A1, ATG9B, URM1, DQX1, C2orf68, OLIG2, CACNA2D4, CAMK2A, RNF182, CCNA2, CCDC174, CTNS, C5orf22, RPS6KL1, TRPC4AP, ABCD4, RNF225,
EPPK1, CHKB-CPT1B, HSPB9, UTP25, ABTB2, NOP9, FAM193A, MYCN, TMEM221, NUDT14, NECAP2, PIK3AP1, ZNF710, SHROOM4, UNC13D, ABHD11, MRPS14, BRINP1, RARB, MAP1B, POR, COXFA4L2, SNRNP48, JUND, HNRNPA1,
SUSD5, LMTK3, COMMD4, PYCR1, IGFBPL1, PI4KB, FIZ1, QPRT, NFE2L3, SGCZ, LHPP, IPO13, NSDHL, CAMK1, ZMIZ2, YIF1B, PDE10A, B3GNT4, LRTM2, NICN1, PGRMC1, DNA2, HDGFL3, PDE4C, SLPI,
TNFRSF14, FZD2, IFI27, VNN3P, RNF150, FAM20B, SLC27A1, KIAA1671, RBP7, CSAD, RHBG, LIN37, PGBD1, DEPDC5, CIT, KCNJ3, CDYL2, NDUFB5, PGAM1, NIP7, CBX4, PIK3R1, MESP2, WDR82, FES,
RPIA, TIMM8A, PAK6, POLDIP2, NPC1L1, POU5F1, SLC39A1, TLK1, ACTR5, ALKAL1, TTC21A, PIM2, ANO5, SF3B2, ZNF793, TMEM235, RPS6KA4, CSNK2B, RASAL1, CALM1, UGGT2, TMEM9, SRRM2, CERS2, POLR1H,
PTTG1, NOAZFP, MEF2D, TMEM74, SCAMP2, MIF4GD, ZMYND11, CP, SFT2D2, SACK1C, METTL25, GLRA1, KAT14, RTN2, CLDN3, HSPBAP1, PLEKHG4, CDK5RAP2, PNCK, TECPR2, TSHR, THYN1, LANCL2, ZNG1B, SPACA6,
HEXD, HYDIN, REEP2, MPHOSPH9, SLC22A6, HELB, NEDD4L, CYP4F8, SAMHD1, PRKRA, MYOM2, C11orf98, AARS1, EXTL1, ZNF654, EHMT1, LGALS8, MYCBP, TATDN3, PLAAT1, TPM4, VPS4B, IRAK1BP1, NOM1, GNG3,
FAM161A, PLXNA4, EXOSC10, DARS2, PSMC4, EIF3H, HSD3B7, CINP, C5AR2, TFAP2B, WWOX, HOXA1, SNX29, BBIP1, MRPL21, TRAF3IP2, GNPAT, RBPJ, DDX46, JUP, ATP5MC3, MYL7, COLGALT1, AHNAK2, ASB13,
RUBCNL, DERL1, GPKOW, HNRNPLL, SLC9A8, OSTM1, ZNF280C, TRIB3, EP300, TMEM45B, TM7SF3, CDK20, DYNLT2B, CLPSL1, ESCO2, TSC22D2, SRRM4, CYP2A7, KCNJ5, ZFP90, CCNF, TXNL1, TAF8, BAX, CFAP61,
CHMP4A, PHKB, DNAAF4, TMEM205, MCMDC2, LMBRD1, TPD52L2, CCM2, POLR3H, NKTR, UBE2K, ZSCAN32, UBE4B, ADGRF2P, PLA2G12A, NFKBIL1, ZNF341, CCDC6, SMYD3, GPANK1, TPGS2, NFXL1, LAMB1, ZSCAN21, ARL10,
RNF2, ZNF251, COXFA4L3, NDUFA12, KRABD5, FAM114A2, RAET1L, ATAD1, SRCAP, MIDN, DCAF15, MGA, PAOX, SOWAHD, ANKLE1, GATD1, CFTR, LIN28B, EPG5, SLC2A4, PSME4, LRRC42, CCT8, KCP, ZNF687,
MSLNL, MTERF4, APCDD1, VAMP8, DNMT3A, E2F4, SMAP2, CD72, CRIPAK, MT1G, BLTP3B, PKP4, FERMT2, AFF1, ZNF621, RTL8A, LARP6, WASHC2A, SNX4, KRT2, L3MBTL3, ISCA2, STRIP2, BTBD6, ARIH2,
SAMD11, CSNK2A2, CYP3A4, TAL1, GRID1, NEURL4, IL1R1, LRRC24, LETMD1, CCDC3, MRPL49, HORMAD2, KIF14, UBE2V1, RAG1, SLMAP, CCNYL1, PLEKHA1, COX15, JHY, PIK3CB, FASN, HPF1, ZNF182, HOXB7,
NFATC4, WDR20, CD59, APOL5, RIGI, PPP4R4, ZC4H2, HGSNAT, TLE2, SLC4A5, PELP1, KLHL28, SEMA4G, STKLD1, GTF2I, TLDC2, SPG7, AGTR1, CHMP2A, HMGCR, DDX42, PRRG3, PIMREG, PSMA4, HMGA1,
SYNJ2, DDX6, HDLBP, EME1, EHHADH, RSU1, C1orf56, RAD1, MAGI3, RNF10, SLC29A3, CAVIN3, TSNAXIP1, MOV10L1, MEGF6, HOXA4, MATN4, DDX49, CHMP4B, FBXO2, ARL14EP, MDK, CNST, CDK11A, RHOBTB2,
YBX2, SH2B3, FBXO21, NMBR, ENC1, QSER1, PROC, UNC93B1, MOB3A, ZC3H7A, PGRMC2, HOMER3, CERT1, LBHD1, TGFBR2, FGD4, ZP1, FOXN4, GORAB, LRIG1, FRMD1, TCERG1, CFAP44, PODXL, FAM20C,
FADS3, RARS1, NCKAP5, PRR18, TRPM3, COL12A1, TRAF2, CAP1, TCP1, LHX6, RNF41, CPN2, PRRT3, SPAG8, ADCYAP1, LCOR, APOBEC3H, CCN1, RUFY2, KIF20B, UBE2F, REEP5, NFKBIE, NCALD, KCNN3,
SMAP1, ITPR3, FOXJ1, RPTOR, PBX1, ARFGAP2, STMN1, MTUS2, CYBC1, SPICE1, MYG1, DHFR2, RUNX1T1, DEAF1, GLOD5, ADPRM, THAP7, UFM1, IL15RA, SYPL1, CARF, IRAK2, LRP8, GABRR1, UHMK1,
GPATCH11, ACSM3, ARHGEF10L, HILPDA, PARD6B, DRD4, SKIDA1, FGF22, SOBP, ELMO1, U2AF1L4, CHMP7, ZNF460, FANCA, SHPK, TCAP, TRGV8, PLOD3, SNTB2, SLX9, ARL4C, SPCS3, PAX7, CRIP2, SHMT2,
GRM3, PLD1, KIF3B, LPCAT3, MRPL9, TK2, MESD, SRSF3, ERMP1, HYAL1, TMEM238L, CETN2, VAT1L, PTPRD, ESYT1, SLC7A7, DHRS12, ERICH1, PEPD, RAP1B, CRMP1, UBA6, APOA2, IQSEC2, CSTF2,
PDAP1, WWP2, BIRC6, LRRC43, SARAF, H2BC12, NOVA1, WBP4, COA3, IDH3G, RNF212, EMC1, CACNA1G, AP5B1, ATP6V1A, YWHAQ, CGN, COX16, SLC25A23, MRPL30, HSD17B6, S100PBP, MMGT1, WDCP, COMMD9,
ZBTB9, ZNF566, DYNC1H1, HSPH1, ZIC3, RPS6KC1, SFTPC, PCM1, SLC17A3, H3C1, B3GNT2, ISOC2, ZFHX2, AVEN, FMNL3, ETFA, HAS2, MSANTD2, PEX14, LILRA5, C1orf21, CAMLG, ZBTB35, AMZ1, ZNF787,
DEF6, NPPA, TTC23L, KRABD4, TFCP2, PABIR3, ELMOD1, NIPA1, PRAG1, RFTN1, NPY4R, SLC25A22, ZNF385A, COMTD1, ZC3H18, KDM7A, C6orf118, TOM1L2, CIMIP2C, CPQ, GGCX, TMEM92, CORO1B, TRMT10B, XKR9,
RLIM, PPP3CB, ZC3H14, KIF16B, PRR35, SMURF1, TBC1D7, LONP2, PACSIN2, PIWIL2, ESPNL, BHLHE40, STIMATE-MUSTN1, CCT3, UAP1, NAV2, CCNB1, EPHX1, MLPH, WDR24, CBX5, ADGRA2, GTF2H5, SIRT6, PTN,
EN1, APOM, TJP2, PPP1R10, APOL2, DISC1, SNX15, NFKBIB, ASTN2, FKBP1A, GNS, NGLY1, CWF19L1, UGT2B10, RELN, DOCK5, TNFRSF21, POLR2J3, CALB2, ATPAF2, ATXN2L, TMEM95, CIAO2A, SNX30, GABBR2,
DNAJB8, GCN1, P3H3, CCDC88C, RPL23A, IQSEC3, TRMT61A, SLC25A27, PDE2A, ZNF114, NECAB2, POTEF, ACADL, CTRB1, FOLR1, SEC24A, BLOC1S4, ATP6AP2, PITX3, POLG2, PRDM15, NCLN, SMO, CHORDC1, PRPF39,
TMEM256, CCDC191, ZSWIM6, PNPT1, LRP5L, NRXN3, TEN1, NR4A2, ZKSCAN8, TXNRD3, BEND3, SLC5A1, TRBJ2-4, DNAJB12, AKNA, FPR1, TTC5, ARL2, ZG16, EPS8L3, FBXO17, SP8, SYNM, BANK1, IL34,
TRPV3, ETV3, CDKN2C, PDE3B, HOXD8, GSX2, DIO2, PEX26, BTBD2, SMARCA2, LYPD4, COA6, AP5M1, CUL3, SERINC4, RECQL5, ASL, COL5A3, CEP70, KRT8, UQCRFS1, RNPEPL1, HOGA1, NET1, TMEM229A,
MEX3A, CCDC90B, KCNA2, SEM1, TMEM230, FAXC, ESD, CDR2, STAT5A, SLC1A4, STK11IP, CBR3, MRPS31, BMP2K, TMEM43, RAB20, PROP1, EIF1AY, RPL10, PRKRIP1, LRRC14, ATP5F1D, FAM185A, AGMAT, MAPK14,
ERF, ATXN7, C19orf53, ALDH16A1, TRAJ54, RTN1, ACTN1, MCCC2, SYAP1, ADAM23, PARP16, APBB2, CATSPER1, ST6GALNAC6, ACER2, ZBTB14, LARP4B, MOXD1, ODAD1, ABHD12, DDX27, KCNA6, NPAS2, ATXN7L1, MPC1,
CDS1, RBM10, RAB11FIP2, DGCR8, ALMS1, OTUD3, BAG6, SORT1, GATAD2B, CDH20, LYPLAL1, LYSMD4, PEAK1, SHCBP1, DNAH8, SF3B4, MAK, REEP3, TMEM263, GPR161, DMD, TRIM26, SH2D3A, MIIP, PPP1R3F,
SLC12A5, CLIP3, ALKBH7, LIG4, PLS1, DKC1, DLL4, CTTNBP2NL, CHRDL2, TEKT2, PLCH2, CMBL, GADD45B, CHST11, NLGN2, MALSU1, TSGA10, PEX11A, MT-ND3, ATP11C, CDH11, SMIM19, RBM14, PABIR1, PPM1F,
AKAP8, ADAMTS15, SCLT1, HECA, AGTRAP, PPT1, DNASE1L1, BZW1, CCDC116, INTS5, FCHO1, WSCD2, TMEM105, SIX5, TRGV4, CAV2, TASOR, DRC7, SLC5A7, DYNC1LI1, ATP5ME, RPS20, SMOC2, KRABD2, C22orf15,
SMARCA5, SORCS2, ARHGAP28, KLRG2, CRYBA2, WDR62, RPL26L1, MCF2L2, FHIP1A, FER, FEZ2, PWWP2B, FHDC1, ZNF655, NRDE2, GALNT11, SLC16A12, GPSM2, NARS2, RASSF10, MMD, FGF9, ADGRL2, RNF6, EPN1,
GPR139, IPMK, INO80D, MMADHC, AFF3, MARVELD3, BACH2, SH3GLB2, MTRR, FSTL3, ARHGAP1, MAFB, ZIK1, RFC1, PYGM, VDR, MARCKS, PKP3, FH, DPAGT1, RHBDD3, THPO, ZNF816, NDUFAF1, ARL6IP5,
TMEM203, TP73, PKM, CUEDC2, ZNF267, ELAPOR1, IFT43, MFSD1, ARL3, TYW5, LPAR3, CH25H, ECHS1, CBX7, ALDH7A1, ELF1, PLEKHD1, FNBP1, SRD5A3, NECTIN4, DDX55, ATXN1L, PLCXD1, POFUT4, PLPP3,
CTSD, PARP6, GJA5, MIS18BP1, WDR18, GSE1, CACHD1, MBOAT2, SNAI3, PTPRT, RAPGEFL1, CYP2R1, TMEM184B, HIF3A, RAD17, CEND1, RHPN2, GPCPD1, UQCC3, HSD11B1, CEP350, EPB42, MIB1, MYZAP, TNPO3,
OR51F2, ALOX5, NANOS3, MRM1, APPL1, UCMA, PMPCA, UBXN11, ADRA1B, HTR7, RASGRF1, TPM3, LITAFD, MED15, ATG2A, PDLIM2, ICA1L, S100A1, DSP, FAM32A, MCRIP2, PRKAR1A, TMEM126B, PRKG1, SYNGR4,
SLC5A6, ATXN2, AGRN, GUCD1, TTLL10, ARHGAP18, TBC1D4, SYNRG, DLGAP1, CHP1, ATM, SAPCD2, DHRS7, NDE1, UGGT1, UGT2A3, GPRC5C, CAGE1, LDLRAD3, GUCA1B, KLF6, POMZP3, TFAP2A, NBAS, ENTREP2,
ELP1, KIAA1549, NFS1, DLX6, VPS53, RAB13, TMEM201, RFX3, NF1, DVL3, EIF3J, DAGLA, DUS3L, SUGP1, DNM3, S1PR4, TTC28, TOR1A, BARHL1, NGFR, VSIG10, SNAP25, TXNDC16, GAL3ST1, CENPH,
CLDN1, LSR, PRPF38B, ENTPD2, ABHD17A, GXYLT1, GMEB1, WASF2, LSM11, MKNK1, MRTFB, RHOC, MYRIP, ERCC2, HSD17B2, ENPP2, GDPD5, MIEN1, SMARCD2, APOC3, ATP4A, HAAO, CFAP92, ABHD14A, SOX13,
SKIC8, CCSER2, XPO6, C8B, NIPSNAP2, IGFALS, PPFIA4, WSB1, ARSI, MRPS2, TMEM158, LUC7L3, LRMDA, SIGLEC5, SFRP1, CSK, SLC41A3, TWSG1, AKTIP, SNRNP40, ACAD10, ANKRD26, MAF1, PUS3, PIAS4,
GMNN, POLR2D, GABRE, H2AC21, TSLIG3B, ROCK2, KIF1C, RPS29, MTFP1, RSPH14, METTL15, SLC9A6, SLC25A11, RAB35, GPC1, RSRP1, ART1, GLOD4, RORC, DESI2, REXO5, NUMA1, JAKMIP2, SIPA1, CRY2,
TRPV2, GLRB, THOC5, AKT1S1, EEA1, SDHAF1, RTN4RL2, CCNG2, FOCAD, KCNJ4, MEDAG, TAGLN3, QTRT2, INTU, IL1RAPL1, GPR146, TMEM200B, ZMAT4, WDR17, TMEM243, SLC49A4, CLDN5, ADPRHL1, GAS2L3, MT-ND5,
C22orf31, MARK4, AKIP1, CDK9, C1QTNF12, CENPBD1P, TMEM167B, URB2, GOLT1A, SPRED1, G0S2, RSBN1, BLMH, HAPLN4, PLAUR, DOCK1, FMNL2, AOC2, ERGIC1, MSANTD3, CHST8, CCDC51, FOXG1, P2RX1, MINDY3,
KRT7, SGF29, DUSP26, TCF4, ASB1, MME, SRRD, GBA2, DLL1, RPRML, CENPX, BLM, SPECC1, ABRAXAS2, DNMT3L, PHF1, NOL12, MRPS33, FAM91A1, CDK12, CFAP410, SUV39H2, ZNF408, CLIC5, NOP16,
TRRAP, STAT6, ITFG1, RPL37A, CYTH2, RNPC3, GNAI3, GPR78, FGF14, HLTF, BAD, SUMF1, RNASEH1, MIS12, IGF2R, FRAS1, NPIPB2, SPCS1, HP, DOCK2, JAML, ZBTB10, NPTX2, BUB1, MOSPD1,
CARMIL2, ELAC2, TIMM50, NEIL1, ADARB2, CEL, NR2C2AP, PGM2, COL14A1, RHOQ, NKX2-1, C6orf52, C17orf100, S100P, TMEM63C, SPESP1, KCTD10, DSC3, FKBP4, KCNF1, TROAP, NMB, ADM, AIF1L, DNAJA2,
SP6, SLFNL1, EXOSC1, EPHA5, TM2D2, CRTAP, MMS19, SMAD3, KCNMA1, IDI1, RAPGEF1, DHRS1, FRS2, RNF34, PSME2, OBSL1, ADAM12, USP22, BSG, SNU13, DHX32, FDX2, RBM6, CALD1, ALG5,
ADORA2A, CST1, ZC3H12A, AIP, ZNF622, CHSY1, TOGARAM1, TAB2, FUBP1, CTBP1, RCHY1, ZNF277, SPRED2, ETV5, MFSD2A, HMOX1, FAM184A, CARD14, SYS1, TLCD5, CCDC137, RIOX1, WAPL, SLC13A2, CCDC40,
RAB14, CREB3L1, GCLM, MAPKAPK5, DENND4C, UBE2E3, TUBA1A, DUSP2, RGS10, CCDC82, ZNF397, ZC3H13, TTC9, COQ9, SRSF7, ZFAND6, VAV2, CCDC120, ZNF878, PSMD13, DYRK1B, SNCG, SNCAIP, EPB41L1, ZNF223,
C22orf23, GPR19, TAF5, CFAP263, KLHL22, CYGB, PRRC2C, RLIG1, TOX4, RHBDL1, ATG12, RORB, SLC16A3, WFDC2, ANKS1A, MRPL17, ZRSR2, ADD2, CREB3L2, SLC18B1, PM20D2, CAMSAP1, ZNF624, TRPV5, ZNF625,
ADAMTS20, C9orf78, ANPEP, MED14, CPXM1, SH2B2, NDUFA8, RAB4B, NINJ2, FGG, NSD3, ZNF136, COQ6, CDKN1A, HIPK4, COCH, LYRM2, PRR5, ASPHD1, FLNB, NKX3-2, ZNF592, TBCCD1, GOSR1, INTS13,
HAS3, FLG, GCC1, R3HDM2, PLAG1, KIAA0040, S100A14, WWC1, COL9A1, CMKLR2, NDUFS5, FHIP1B, MPZL2, SMTN, CYTH3, CTSO, KLF4, PARP2, RTL8B, B3GAT3, SMIM1, BCO2, CYB561D1, LDAF1, URB1,
TMX2, ATP5F1C, IVNS1ABP, VPS45, ACER3, LTBP4, CHST14, IQGAP2, RHOD, TIMM23B, LRFN1, ATF7-NPFF, PAPSS2, RRP15, SCUBE3, SIRT7, MX1, PLPPR5, CREM, THAP12, BRAT1, AKAP17A, CD44, TAF2, ACACA,
KPNA3, FAM76A, DTX3L, KCNJ10, EEPD1, CDK2AP2, PPP1R3C, TRAPPC2L, CSNK1A1, DGKI, TAPBPL, MRPS6, SLC41A2, DENND4B, FXR1, VAMP3, SGK1, SPTY2D1, ZBTB26, PIP4K2A, KDELR2, PCNX1, ASTN1, PHYHIP, MLLT3,
DNAL4, CNIH1, SIMC1, MREG, DNM2, METTL25B, ADAMTSL2, RBM7, CORIN, OVOL2, KCNK12, PLCL2, ABCC5, ZNF76, U2AF1, SCTR, MT1F, ATP6V1E2, FOXP1, TENT5B, TCTN2, LIN54, CERKL, RAB1A, RALGAPB,
GTPBP3, HSPB7, DCBLD2, PPP3CA, ATF7IP2, MEF2C, SESTD1, EIF5A2, KRIT1, MED8, TTLL4, SYT9, FASTKD3, CSF3, MRPL35, HSD17B1, CNOT1, SUN1, PRSS56, USP38, PABPN1L, ZNF579, PRR16, PIGZ, ABCG4,
NIBAN1, TOLLIP, AP3M2, RHCE, CNTFR, NDFIP2, OTULINL, AMACR, TZMP1, ZFP30, EFNB1, FCGR2A, THRAP3, SH2D2A, ZSCAN5A, RIBC1, ZEB1, CORO1A, DNAJB14, CCDC57, DYM, SLC5A11, ZBTB24, DDX59, UBE3A,
EPHB4, ATP12A, ESRP1, TTLL8, STAU2, ARFGEF1, HOXC10, CLEC16A, PPP1R14C, H2AC7, GCHFR, FOXB2, DUSP10, KCNH6, AGPAT4, NEXMIF, ZDHHC16, KDM4C, UBE2S, RAB10, MKKS, CNRIP1, CLIP1, ARB2A, TEX13A,
P4HTM, ELOVL7, PRDM1, LPIN3, DLG5, CYCS, CCNI2, OIP5, HAUS6, TRIM58, AFMID, C2CD2L, POFUT3, ANKRD37, SOCS5, KBTBD8, RADX, ANKRD18B, UNC5D, LDB2, PTGFR, CYBRD1, ZNF281, SERPINH1, SBNO1,
CCDC190, USP51, CDC26, TOB1, ABITRAM, MTMR6, ARSF, GABPB1, EIF2AK3, BRMS1, HDAC11, CGNL1, LURAP1L, TMEM255B, UXT, MAPK3, DSTN, ZNF660, PEX1, RABL3, STEAP3, ACOT1, BLZF1, GMNC, MAP4K4,
ZNF521, CFAP36, PUF60, WDR25, CFD, PNMA1, VMAC, GPBP1L1, PDLIM5, LAMTOR5, TRIM41, USP54, MITD1, TM2D3, ZNF629, CFAP99, MFAP4, KDR, SVIL, NUP62CL, FIP1L1, NID1, EIPR1, CAMP, RAB11FIP5,
CEBPZ, ITPA, RAB24, PPP1R11, ARPC4, NAIF1, FKBP7, ZNHIT6, HCLS1, PLPBP, HS6ST3, CFAP157, ADIPOR1, DUSP4, ATP6V1B2, SDC3, NUDT11, HAPSTR1, C21orf58, CORO1C, SLC7A5, C9orf153, CPNE9, APC, ATP6V1C2,
SYNGAP1, REG3G, DDX60L, CCDC32, NCBP2, CDA, AAGAB, PCYOX1, NCCRP1, TLN1, OSGEP, MAP2K5, TMEM150A, CEP152, BSDC1, GLS, MPHOSPH6, CLK3, ARHGEF7, PHETA1, DEUP1, USP42, KIF21A, MTMR10, SARS1,
FLOT1, SSTR2, NACC1, TLR1, CCDC92, SAP30, GLYATL1, GFAP, SAFB2, GPT2, ADAMTSL5, TRIP4, GAD1, ZNF436, CDC42EP4, SNAPC3, GBGT1, SH3BGRL2, ZCCHC24, MIEF2, NCAPD3, TNFSF10, ZNF217, PCNX4, PERP,
SLC25A4, SETD5, TMEM216, P3H2, AZU1, SLC6A3, ICE1, MYO19, ACRV1, CD7, CD200, EIF1AD, HYPK, MISP, SLC30A10, MAST4, COMMD3, UPF1, LGALS9, ALG2, SSH1, WDR35, UMPS, ARL5B, CMTM7,
INHA, FOXF1, SEC14L4, GTF3A, STARD8, ID4, SP7, CACNB3, VEGFC, CHAT, COLEC12, ARG2, NUP62, CTRB2, RAD23A, MROH1, DNAJC2, CAPN8, TNS2, SLC12A3, FADS6, CYB5R4, PSMB7, ESAM, NUP210,
TSPAN17, DOC2A, CYBA, PRRX1, FAAH, SCRN3, ATP11A, GDE1, RPN1, CFAP161, ACOX3, GPR160, NR1D1, SEMA4B, UQCR10, KL, CYP24A1, LMCD1, ZNF561, XIAP, RLBP1, TMCC3, TBC1D16, EP400P1, ANP32B,
MOB1A, ZNF830, HOOK3, PRR11, CTSB, ZNF891, PGAP3, PDGFB, CCNT2, DYRK4, SELENOS, CDCA2, UGCG, RNF146, MRGPRF, CAND1, FGFR1OP2, MRPL46, SFRP5, XPOT, MAP3K2, IMMT, SIGLEC12, CEP83, ZNF616,
ZNF446, GOLGA7, ZSCAN2, SLC24A3, NXF1, AKT3, GTF2H2C, IGFBP6, SHOC2, XPO7, GCFC2, TNFRSF11A, YPEL3, TMPPE, SIRT2, PPP1R18, KLK3, MOB3C, KAT8, COL9A2, RHOBTB3, L3HYPDH, SWI5, ZNF707, SLC16A9,
SGPL1, THUMPD1, CTNND2, ATOH8, ING5, RELCH, TANK, MRPL13, DRGX, DHRS7B, SORBS3, NDST3, VRK1, AKAP7, EML2, HYOU1, MED6, UGT2B4, ZNF765, SUZ12, REL, CLUL1, ABHD14A-ACY1, CA13, TEX13B,
CXCL1, CC2D1A, PRELID1, CLN5, FBXO38, SYN2, AMOTL1, NTF3, TRAK1, C17orf67, ARHGEF28, ZNF563, AMD1, YIPF1, RAB3GAP1, HOXA3, ZNF558, HNF1A, SSUH2, DYNLT2, PCP4L1, ADAMTS4, PPM1G, GPR108, BNIP3L,
OFCC1, SOX2, RNF115, HPSE, NBN, LAMC3, ZFR2, B3GNT7, RHBDD2, ESYT3, DRAM1, DCP1A, ZDHHC2, TCL1A, PIGM, ELAVL1, SHPRH, ELP4, ZC3H6, HKDC1, PSMD14, TBX19, TTPAL, ACTR1B, SYNGR2,
EIF4E1B, MTFR1, MRPL34, TUT7, BNC2, HSF1, ROCK1, CTH, AJM1, ZBTB3, CDC73, RNF138, CDC37L1, PHKA2, PPP3R1, GSTP1, CST3, DLD, LACTB, ETS1, DKK1, IMPA1, COPG2, ASGR1, DOCK8,
SLC18A2, IGLV1-40, ZC3H3, PKIB, LIMCH1, MYD88, ABTB1, SCNN1G, THAP1, RIC1, WNT10A, PMF1, MRAP, NAA80, MROH7, TUBA4A, NT5DC1, KIAA0586, TMEM63A, WASHC2C, EIF3E, SMIM10L1, HLA-DPB1, LIMK1, MTMR7,
SMIM8, CLDN14, LRP6, RBKS, FAM81A, TMED1, LTBP3, GBX1, CASP6, PARP15, NPAS1, C1QTNF5, ZMYM5, RADIL, POLR2I, DNAJC17, PEX7, CFAP97, CLSTN3, ZNF165, SPEG, CXXC1, AARD, DEGS1, CD164,
FANCI, ZYG11B, BID, PER1, GSK3B, EFCAB14, KRT16, ZBTB22, MKS1, CAMK4, NFIL3, NQO1, FBXL8, EPDR1, CYP2D6, RHBDF2, DCAF13, CHMP4C, ATG16L1, SPHK2, ANKRD13D, ZDHHC4, SPON2, ELOVL1, CHMP3,
MINK1, DCUN1D4, TOMM40L, RABEP1, SLC35E1, TMEM255A, SPOP, TRIM65, F11R, NDUFAF3, CST9, LYZ, RPL36A, CDC50A, COPB1, TLCD4-RWDD3, UFSP2, MARK2, BAALC, ELOF1, SIDT2, SMIM15, ELMO3, ZNF57, RTL6,
EAF2, IFT56, ERCC3, SPN, TMSB10, CCT2, ABCA3, MSH3, COL15A1, RUMY2, BCL9L, CEPT1, EIF6, ITM2C, DPP3, FGD5, UCN2, PLEKHH3, ZFP69, POU2F3, DCLRE1B, NSUN6, DKK2, EOLA2, IFRD1,
LDHB, CDK14, GNG11, AHSG, ROPN1L, FUCA1, APMAP, CZIB, CHRNA3, STK16, B3GNT8, FGF13, APOC2, KIF25, MARF1, SF3B5, RPL17-C18orf32, CDIN1, ZFP62, SUSD1, DRAP1, MOSMO, ICAM5, SLC8B1, UBE2Z,
ZFP28, ANGPT2, MYSM1, GMFB, LDHD, MTMR14, SRPK2, LY6G6C, SNRPF, CCDC83, MALT1, PWWP2A, WDR72, CCND1, SGSH, EVPL, SHD, CALCOCO1, PRKN, FARS2, NADK2, GABRP, ANKRD36C, FBXW11, CMTM3,
NUDT2, EBNA1BP2, PCCA, LOC102724159, STPG2, SRGAP2, SDCBP2, ZNF524, VEGFA, RCBTB2, FANCB, TREM2, ZMYM2, STRAP, LACC1, FGF11, SLC22A31, ZFYVE28, UBE2Q2, GK, FERD3L, PAK2, TPGS1, SGCE, NEUROG3,
SCAND3, BRF1, GPR153, CENPS, MTARC2, PRM3, RNASEH2A, ZNF461, TRIM45, VPS9D1, TFRC, PARS2, EZH2, HCN3, CMAS, MAP1LC3C, FAAH2, LRIF1, MAP4K1, C11orf68, CIAPIN1, ZNF316, TVP23C, FNIP2, PNMA8A,
MOB1B, SMURF2, SH2D6, CHD8, ZNF747, LIME1, PIN4, DZANK1, PRRC2B, RAP1A, REV3L, FBXW2, ARL1, VAV1, H3-3A, DYRK1A, ATP6V0B, NRP2, DDHD2, TTC8, SETD6, NRSN1, COQ5, MVD, PEG10,
MRPS35, GPR35, TRIM74, MT-ND6, ZNF248, TCF24, LRRC27, RPS6KB2, CYP4A22, GRIA2, USP13, POLR1D, ATP13A1, ZBTB45, SPRYD7, TRPM4, KHDRBS1, BDKRB2, EPAS1, FUT3, SOD2, HES6, YY1, IZUMO2, ZNF280A,
CELSR2, GPR83, THRSP, ASIC1, FARP2, CHRDL1, C5orf24, ZNF322, FAM178B, STOML1, SNX25, RABAC1, TUBGCP6, MIER1, PSRC1, MATN2, AK6, FOSL1, MRPL4, GNA11, SLC71A1, TPCN1, ALYREF, ACO1, U2AF2,
LEMD2, TMEM45A, C11orf97, FYTTD1, CCT7, ARL6, DRC2, WBP1L, ZNF432, MZF1, WRN, SLC66A2, C3orf80, ARMC10, CDCP1, ZNF320, FLT3LG, GCGR, RPS17, MED29, CMPK2, PDZD7, CLDN12, SIPA1L3, PRKCZ,
TONSL, TPRKB, ADGRB1, CELF6, PDK3, USP44, GOPC, ETNK2, VPS37B, PAK1IP1, TTYH2, HEBP2, COX5A, GOLGB1, RNF38, ZNF214, HPS3, SCNN1A, RASGRF2, F2RL1, GPR143, FAM47E, FAAP24, CR1, INTS14,
RBM11, TMEM80, KLHL17, RASAL2, SPIRE1, UBE2J2, MYO18B, AR, PRDX1, CD300A, ATP5MJ, DNALI1, EPB41L4A, PCF11, CTHRC1, MRC2, C8orf33, HAND2, NOSIP, ZNF280D, SLC16A10, FARSA, PLA2G7, AAR2, GRAMD2A,
EXO5, MCF2L, BDH1, LRP1, ZIC1, ASXL1, LGALS1, PARK7, EEF1AKMT4-ECE2, CEP170B, GOLGA8A, THOC7, ESYT2, CDH2, CAMKMT, GSS, MORC2, ZFP82, DCTN1, CALU, YTHDF2, GINS4, SEC23B, HLF, BAG4,
SLC32A1, MRPL2, SVOPL, SYCP2, ZMAT1, DBF4B, NUGGC, SCFD2, DUS1L, ARHGAP8, HSP90B1, CPLX3, AAMDC, POMP, PLA2G4D, PCGF2, SSBP4, CMTM5, USP14, TP53INP1, RNASEK-C17orf49, SCAPER, MYH7B, PYGO2, EPB41L5,
NAPG, TIGIT, DMKN, GALNT16, COQ8B, PACC1, FGA, DCAF8, SNX1, COMMD6, REEP4, VCL, TOX, ZFP36L1, ABCG1, NUB1, CCDC171, TLN2, ADAR, MATCAP2, DOHH, CRACR2A, CKB, HMG20B, FBXO8,
SARS2, NDUFB9, MYOM3, LPAR5, CALML5, SIDT1, CCDC12, ATP1A2, SLC35B4, BCORL1, ME2, ITIH2, TARS3, PRCP, SZRD1, MYL3, RFX6, LONRF1, SMUG1, ATN1, DR1, TDH, AMFR, BIRC5, UBP1,
CSRNP2, STAG1, ACTB, RBSN, TES, OCRL, MOCS3, SPACA5, DEPDC7, KIF5B, EMC10, PIWIL1, KCNT2, CRELD1, RASSF7, CPNE4, VPS33B, RPS2, ZBTB49, RCL1, SIK2, FAM24B, SEC16B, EPM2A, ACSS2,
ATAD3A, HSD17B4, SSB, JPT2, PRDM4, SPTLC2, SOX10, ARHGAP24, RBX1, BMF, RNF215, BCAP29, RAI14, EPB41, VIT, ARRDC1, PCDH18, CBLN3, ABI3BP, SGMS2, NAXD, ZIC2, FBRSL1, PLCD1, GYPC,
ETS2, UBAP1, ERLEC1, DCAF17, ZNF630, GRM2, MGAT2, CIDEB, GALNT8, MECR, PI15, SPEN, ATAT1, APH1A, OGFR, RGS8, LIX1L, ZNF451, PKNOX1, TLR9, CCNI, THSD1, THADA, AMOT, PRIM2,
LIN28A, FRAT2, CHIC2, STMN3, C2orf42, GAMT, KIAA0319L, GCAT, SCPEP1, CCDC43, CSNK1E, RPP30, PLEKHA6, SYT14, DIO3, BORCS8, MYLK2, NXPE1, MAMLD1, TBC1D19, SNX17, WDFY3, IP6K1, UQCRQ, RBM26,
COIL, SMPD4, THAP5, POU2F1, STK25, TMEM222, DIXDC1, CLCN6, ACOXL, POU2AF3, WBP2NL, JDP2, THEM5, TNPO1, NOPCHAP1, C12orf56, WDTC1, FAM110B, EMC6, EVA1B, HSD17B7, ATP1A3, PLD6, DENND3, RAPGEF4,
ZNF439, FBXO34, ARHGAP40, GFRA1, MAPK12, SHISA7, HHEX, ACKR2, TGM2, ENG, ATP8B3, SLC6A5, GDPD2, ANAPC13, NCAPG, GFI1B, RAI2, PAWR, TRERF1, FAM131A, NBR1, ELF2, MAGED2, ENSA, ATG4D,
PDE11A, PLPP7, WFDC3, OGG1, HOXD11, EFCAB5, HINT2, ASB10, PARP11, CDC42BPB, SLC37A3, RASL10A, CEP170, NME4, PRDM10, IER5L, MS4A6A, NDUFS1, LOX, SNRPA1, HECTD4, ABI1, ZBTB40, KCNJ11, FTCDNL1,
ZSCAN31, SLC7A4, NUCB2, DIS3L, EIF4EBP1, TRAPPC6A, DACT3, GFRA4, PYY, ADAMTS9, RUNDC3B, ZNF433, BMP1, CCDC77, SIGLEC6, LTA4H, DNAJC9, UBE2Q1, GRK2, MAD2L2, MYBPHL, TCTN1, TMEM187, ASPHD2, SELENOK,
PYGO1, GALNTL6, LRRC59, NSG2, CAAP1, TINCR, TMEM120B, BMAL1, HTRA3, DMAP1, TUNAR, CMTR2, PPP1R13L, GARIN2, CES2, PSG6, CYP11A1, VPS39, WIZ, CRTC2, METTL5, MICALL2, ZNF609, ID1, APOBEC3C,
TMEM191B, NCS1, GULP1, GLIPR1L1, UQCC1, HPRT1, TTC23, ACTL6A, NIPAL2, NKX6-3, SLC22A10, TAP1, TMOD4, RDH13, ANKRD50, TSHZ3, DYSF, ZCCHC9, TRIAP1, PPP2R1A, RPL3L, ARHGEF10, QSOX1, NSA2, ZNF641,
CFLAR, PTPN6, CRB3, CCDC8, PCSK7, ACTN4, TUBB2A, STX17, PDZD2, ABRACL, CCDC18, COX10, PHTF1, CCNB2, TRIM2, AREG, JAZF1, SFI1, DDX19B, POLE4, FAM174C, ADGRD1, CNTNAP5, DIS3, TMEM116,
PARM1, FOXP2, ZC3HAV1, ZBTB25, UBAP2, RPL9, BICD1, MUSTN1, CD70, HCAR3, TP53BP1, TRIM68, MAN1A1, SELENOF, ARC, SYT4, ACYP1, KIFC2, HAPLN2, IDO1, ZNF782, FANCL, KATNB1, SLC6A12, DERL3
